positive regulation of cardiac epithelial to mesenchymal transition
Rattus norvegicus, Gene Ontology annotations

Any process that starts or increases the rate, frequency or extent of cardiac epithelial to mesenchymal transition, a transition where a cardiac epithelial cell loses apical/basolateral polarity, severs intercellular adhesive junctions, degrades basement membrane components and becomes a migratory mesenchymal cell.

Identifier: GO:0062043
Parent terms: is a positive regulation of epithelial to mesenchymal transition; is a regulation of cardiac epithelial to mesenchymal transition
Regulates: positively regulates cardiac epithelial to mesenchymal transition
Child terms with annotated genes: positive regulation of endocardial cushion to mesenchymal transition (1); positive regulation of epithelial to mesenchymal transition involved in endocardial cushion formation (4)
Aspect: biological process
Evidence codes: IGI genetic interaction; ISO sequence orthology; ISS sequence or structural similarity

Genes annotated directly (5):
- Acvr1 (activin A receptor type 1): involved in, ISO
- Jag1 (jagged canonical Notch ligand 1): involved in, IGI with Notch1 (occurs in microvascular endothelial cell) PMID:20951801
- Emp2 (epithelial membrane protein 2): involved in, ISS; ISO
- Tgfb2 (transforming growth factor, beta 2): involved in, ISO
- Notch1 (notch receptor 1): involved in, IGI with Jag1 (occurs in microvascular endothelial cell) PMID:20951801

Further genes annotated to more specific terms (4):
Eng Tgfbr1 Tgfbr2 Twist1
